Organism: Gallus gallus
Source: Gene Ontology annotations
Aspect: cellular component
Evidence codes: IEA electronic annotation

Genes annotated directly (3):
- GLRA1 (glycine receptor alpha 1): part of, IEA
- GLRA3 (glycine receptor alpha 3): part of, IEA
- GLRB (glycine receptor beta): part of, IEA

GO term: glycine-gated chloride channel complex
A protein complex that forms a transmembrane channel through which chloride ions may pass in response to glycine binding to the channel complex or one of its constituent parts.
Identifier: GO:0016935
Parent terms: is a chloride channel complex; is a plasma membrane protein complex
